# PLAGL2 (PLAG1 like zinc finger 2)

Organism: Homo sapiens
Source: ChEA3 tissue library, pancreas
Content: genes co-expressed with the factor in samples of this tissue

Co-expressed genes (300):
FIGN, UBXN2B, MAML3, CBX1, QSER1, WEE1, KIAA1549, WASF1, GDF11, SERTAD2, DLX3, WWC2, PRPS1P2, TIGIT, ARID2, NHSL1, MRTFB, SMARCC1, MLLT10, SENP1, PROSER1, CFAP144P1, GTF2IP1, CUX2, QKI,
ZKSCAN2, PARD6G, MED14, KLHL5, SCAF4, CCNJL, POLR2A, CHAMP1, EMSY, TJP1, RNF38, WNT2B, CRIPTOP7, BRWD3, CCNJ, SCUBE3, KCND1, SMIM10L2B, NXPH2, CLASP1, KDM6A, MASP2, TMCC1, ZNF107, KIAA0753,
SUPT20H, NUAK2, PTPN21, LRRC7, RPS29P24, HNRNPA1P6, DPYSL4, POM121C, SAP130, ZBTB39, CNOT4, RP11-344E13.1, FAM222B, ASXL1, TUB, ZKSCAN8, ADCY8, PHF21B, NLGN3, CCNK, CTNND2, GABRA2, SPATA6, RPS20P21, ATXN7,
EP300, HNRNPA3P11, RAB7A, PPP2R1B, BMS1P8, ADAMTS18, ZNF100, USP24, E2F5, QRSL1P3, MTRNR2L7, FGD1, WNK1, NUS1P1, MEX3A, ANKRD52, AC019097.7, ZNF462, CBLL1, PLAG1, MRS2, MFGE8, UBAP2L, SOS1, CENPVL1,
RP11-141O19.1, RP11-359P18.6, RAP2C, RP11-368E13.1, PALS1, SFRP5, PCDHB2, ZNF93, R3HDM1, ARHGAP17, ZNF280C, OTULIN, SIN3A, AMMECR1L, SLC24A5, RPS29P26, CRIP1P1, UBE2R2, KCND2, ARID3B, RFX7, MID1, LCOR, USP27X, SKIDA1,
RPP40P1, ZNF254, PCDHGB6, MERTK, TIAL1, FMR1, ZBTB34, LYPD6, SPMIP5, RP11-573M3.3, OFD1P17, RPL5P14, DICER1, HRC, CASP3, ZNF507, MIR1915HG, PCDHGB4, RSL24D1P6, HDAC4, GSDME, TENT4A, ZBTB5, CLDN6, REPS1,
B4GALT1, ARID1A, ADNP, THRB, TCP11L1, TSSK4, AP000438.4, AC137675.1, SBK1, CBL, NUP153, SEC61A2, CH507-152C13.3, RP11-255H23.2, USP13, COL4A5, GATAD2B, PHF21A, RP3-468B3.4, BASP1, HNRNPA3, CTD-2010I16.1, SSC4D, FSTL1, PBOV1,
ASAP1, USF3, CALM2P2, RPL7AP10, PHF10, ARID3A, TUBBP10, ZBTB24, FRMD5, KCTD7, MTND4P34, SOX12, GU182360.3, RIC1, ILF2P1, HIVEP1, AC006133.3, TIAM2, NOL4L, AADAT, HMGB3P14, ALS2, RP11-468N14.6, STOML3, OR7L1P,
UBE2G1, DPF3, SENP2, MSI1, NLGN4X, AMER1, GLUD2, COL11A1, IKZF4, MAML1, TCF7L1, U2AF1, CBX5, ZFX, NSD1, PTPRD, TDG, DDI2, AGO2, NPIPB6, TFAP2C, CADM4, E2F3, MVB12B, CASP2,
RP11-834C11.7, ZBED4, RASSF9, ITPRIPL1, GABBR2, PCDH9, WNT3, NUP214, RP11-289A15.1, STRBP, MBTD1, B4GALT6, PPP6R3, PRDM2, CTD-2561J22.2, NAF1, RP11-166B2.1, TTLL5, IGDCC3, GABRB1, ABI2, SAMD4A, CCDC87, NDST1, BACH2,
IPO9, UHRF2P1, KCNC3, SLC15A2, MAPK6P3, TRIM36, ZNF764, RP11-515C16.7, ZNF532, ZNF711, SMG1, PURG, UBE2FP3, HELZ, RNF169, RP5-859I17.2, RAD51AP1P1, RP11-350D17.3, CTXN1, RP11-274B21.1, RAD52, OR2A20P, AKAP17BP, GALNT1, CDIN1,
ADAMTS16, GS1-466O4.2, MED13L, TET2, RP11-114M5.1, CTA-125H2.3, RP11-175P13.3, RP11-488L18.4, DAW1, MYSM1, OCLM, GU182338.2, ZNF708, PCDHB17P, PRRC2CP1, SPMIP4, RND2, PARP1P1, LRRN1, AC006499.2, LL0XNC01-221F2.2, TUT4, RSL24D1P8, SAMD15, TRIM59
